# Endothelial cell, Adipose tissue

Organism: Mus musculus
Source: CellMarker 2.0
Tissue: Adipose tissue
Condition: normal

Marker genes (17):
- Cd34 (CD34 antigen): experiment (PMID 32929989)
- Plvap (plasmalemma vesicle associated protein): experiment (PMID 32066997)
- Sting1 (stimulator of interferon response cGAMP interactor 1): experiment (PMID 32066997)
- Vcam1 (vascular cell adhesion molecule 1): experiment (PMID 32066997)
- Cdh5 (cadherin 5): experiment (PMID 32929989, 33054397)
- Icam1 (intercellular adhesion molecule 1): experiment (PMID 32066997)
- Tm4sf1 (transmembrane 4 superfamily member 1): experiment (PMID 32066997)
- Vwf (Von Willebrand factor): experiment (PMID 32066997)
- Sele (selectin, endothelial cell): experiment (PMID 32066997)
- Pecam1 (platelet/endothelial cell adhesion molecule 1): experiment (PMID 32066997)
- Prox1 (prospero homeobox 1): experiment (PMID 33054397)
- Tfpi (tissue factor pathway inhibitor): experiment (PMID 32066997)
- Flt4 (FMS-like tyrosine kinase 4): reported as VEGFR3; experiment (PMID 33054397)
- Ackr1 (atypical chemokine receptor 1): experiment (PMID 32066997)
- Adamts9 (ADAM metallopeptidase with thrombospondin type 1 motif 9): experiment (PMID 32066997)
- Pecaml: experiment (PMID 32929989)
- Pdpn1: experiment (PMID 33054397)

Cell Ontology: CL:0000115
Papers: Macrophage infiltration into adipose tissue may promote angiogenesis for adipose tissue remodeling in obesity. American journal of physiology. Endocrinology and metabolism 2008 (PMID 18492768) | Identification of functional lipid metabolism biomarkers of brown adipose tissue aging. Molecular metabolism 2019 (PMID 31003944) | Single-cell analysis of human adipose tissue identifies depot and disease specific cell types. Nature metabolism 2020 (PMID 32066997) | Single-Cell RNA Sequencing Unveils Unique Transcriptomic Signatures of Organ-Specific Endothelial Cells. Circulation 2020 (PMID 32929989) | KLF4 (Kruppel-Like Factor 4)-Dependent Perivascular Plasticity Contributes to Adipose Tissue inflammation. Arteriosclerosis, thrombosis, and vascular biology 2020 (PMID 33054397) | Visceral adipose tissue imparts peripheral macrophage influx into the hypothalamus. Journal of neuroinflammation 2021 (PMID 34154608)
